# regulation of protein complex stability

Organism: Saccharomyces cerevisiae S288C
Source: Gene Ontology annotations
Aspect: biological process
Evidence codes: IDA direct assay

Any process that affects the structure and integrity of a protein complex by altering the likelihood of its assembly or disassembly.

Genes annotated directly (2):
- DEF1 (DNA damage-responsive RNA polymerase-degradation factor DEF1): involved in, IDA PMID:11859374
- RAD26 (DNA-dependent ATPase RAD26): involved in, IDA PMID:11859374

Complexes and other annotated entities (1):
- RAD26-DEF1 stalled RNAPII response complex: involved in, IDA PMID:11859374

Identifier: GO:0061635
Parent terms: is a regulation of biological quality
